GO term: molecular function activator activity
Species: Xenopus laevis
Database: Gene Ontology annotations
Description: A molecular function regulator that activates or increases the activity of its target via non-covalent binding that does not result in covalent modification to the target.
Identifier: GO:0140677
Parent terms: is a molecular function regulator activity
Child terms with annotated genes: actin severing activator activity (2); ATPase activator activity (4); enzyme activator activity (249); signaling receptor activator activity (273); transporter activator activity (2)
Aspect: molecular function
Further genes annotated only to more specific terms: 525
Evidence codes: IEA electronic annotation

Genes annotated directly: enables, IEA (5):
- app.L (amyloid beta precursor protein L homeolog)
- app.S (amyloid beta precursor protein S homeolog)
- tbc1d20.2.L (TBC1 domain family, member 20, gene 2 L homeolog)
- tbc1d20.L (TBC1 domain family member 20 L homeolog)
- tbc1d20.S (TBC1 domain family member 20 S homeolog)
